protein targeting to ER (GO:0045047)
Drosophila melanogaster, FlyEnrichr library GO Biological Process GeneRIF Predicted zscore

Set type: genes predicted for the term from their co-expression with genes already linked to it

Genes (15):
- Bub3 (Bub3)
- BubR1 (Bub1-related kinase)
- Caf1-55 (Chromatin assembly factor 1, p55 subunit)
- Cbp80 (cap binding protein 80)
- Chro (Chromator)
- egg (eggless)
- FLASH (FLICE-associated huge protein)
- fu (fused)
- Gen (XPG-like endonuclease)
- Git (G protein-coupled receptor kinase interacting ArfGAP)
- HDAC1 (Histone deacetylase 1)
- hpo (hippo)
- hyx (hyrax)
- mof (males absent on the first)
- Prp19 (Pre-RNA processing factor 19)
